Glyptemys muhlenbergii: curated Gene Ontology annotations
Source: UniProt-GOA
Evidence codes: ISS sequence or structural similarity

mitochondrial inner membrane (cellular component, GO:0005743)
- MT-CYB (Cytochrome b): located in, ISS
